# negative regulation of release of cytochrome c from mitochondria

Organism: Sus scrofa
Source: Gene Ontology annotations
Aspect: biological process
Evidence codes: IEA electronic annotation; ISS sequence or structural similarity

Any process that decreases the rate, frequency or extent of release of cytochrome c from mitochondria, the process in which cytochrome c is enabled to move from the mitochondrial intermembrane space into the cytosol, which is an early step in apoptosis and leads to caspase activation.

Genes annotated directly (1):
- IGF1 (insulin like growth factor 1): involved in, ISS

Genes annotated directly: involved in, IEA (7):
- GHITM (growth hormone inducible transmembrane protein)
- PARL (presenilin associated rhomboid like)
- IFI6 (interferon alpha inducible protein 6)
- PRELID1 (PRELI domain containing 1)
- PSMD10 (proteasome 26S subunit, non-ATPase 10)
- HGF (hepatocyte growth factor)
- FXN (frataxin)

Identifier: GO:0090201
Parent terms: is a negative regulation of organelle organization; is a regulation of release of cytochrome c from mitochondria; is a negative regulation of apoptotic signaling pathway
Regulates: negatively regulates release of cytochrome c from mitochondria
